Structure: hyp2
Species: Caenorhabditis briggsae
Database: WormBase anatomy annotations
Description: Cylindrical hypodermal syncytium in head
Identifier: WBbt:0004692
Parent terms: is a hypodermal cell; is a syncytium; part of anterior hypodermis

Genes expressed here (1):
- Cbr-catp-1 (Protein CBR-CATP-1): WBPaper00029059
